Organism: Homo sapiens
Source: miEAA, miRPathDB GO Cellular component mature

microRNAs (22):
hsa-miR-30a-5p, hsa-miR-324-3p, hsa-miR-4295, hsa-miR-148b-3p, hsa-miR-19b-3p, hsa-miR-19a-3p, hsa-miR-124-3p, hsa-miR-6834-3p, hsa-miR-155-5p, hsa-miR-301b-3p, hsa-miR-6822-5p, hsa-miR-152-3p, hsa-miR-1249-3p, hsa-miR-130a-3p, hsa-miR-597-3p, hsa-miR-3666, hsa-miR-449b-3p, hsa-miR-451a, hsa-miR-148a-3p, hsa-miR-9-5p, hsa-miR-301a-3p, hsa-miR-4697-3p

microRNA set: vesicle membrane
